centromeric DNA binding
Bos taurus, Gene Ontology annotations

Binding to a centromere, a region of chromosome where the spindle fibers attach during mitosis and meiosis.

Identifier: GO:0019237
Synonyms: centromere binding
Parent terms: is a sequence-specific double-stranded DNA binding
Aspect: molecular function
Evidence codes: IBA biological aspect of ancestor; IEA electronic annotation

Genes annotated directly (3):
- CENPC (centromere protein C): enables, IEA
- MLH3 (mutL homolog 3): enables, IBA
- MSH2 (mutS homolog 2): enables, IEA
